Organism: Sus scrofa
Source: Gene Ontology annotations
Aspect: cellular component
Evidence codes: IBA biological aspect of ancestor; IEA electronic annotation

Genes annotated directly: part of, IBA (17):
- CKS2 (CDC28 protein kinase regulatory subunit 2)
- A0A8W4FNH2
- CDK17 (cyclin dependent kinase 17)
- CCNJL (cyclin J like)
- CDK16 (cyclin dependent kinase 16)
- CCNB3 (cyclin B3)
- CDK15 (cyclin dependent kinase 15)
- CKS1B (CDC28 protein kinase regulatory subunit 1B)
- CCNI (cyclin I)
- CCNG2 (cyclin G2)
- CNPPD1 (cyclin Pas1/PHO80 domain containing 1)
- CCNF (cyclin F)
- A0A286ZHX0
- F1RJV0
- CCNO (cyclin O)
- CDK18 (cyclin dependent kinase 18)
- CCNP (cyclin P)

Genes annotated directly: part of, IEA (9):
- CCNQ (cyclin Q)
- CDK4 (cyclin dependent kinase 4)
- CCNL2 (cyclin L2)
- CDK5R1 (cyclin dependent kinase 5 regulatory subunit 1)
- CCNL1 (cyclin L1)
- CCNH (cyclin H)
- CDK8 (cyclin dependent kinase 8)
- CDK7 (cyclin dependent kinase 7)
- CDK1 (cyclin dependent kinase 1)

Genes annotated directly: part of, IBA; IEA (7):
CCND1, CCND2, CCND3, CDK2, CDK3, CDK6, CDKN1A

Further genes annotated to more specific terms (24):
- CCNT2 (cyclin T2)
- CCNE1 (cyclin E1)
- LOC110259300
- GTF2H2C (GTF2H2 family member C)
- CCNE2 (cyclin E2)
- MED13 (mediator complex subunit 13)
- CCNT1 (cyclin T1)
- CCNA1 (cyclin A1)
- CDK13 (cyclin dependent kinase 13)
- CDKN2D (cyclin dependent kinase inhibitor 2D)
- MNAT1 (MNAT1 component of CDK activating kinase)
- RB1 (RB transcriptional corepressor 1)
- ERCC3 (ERCC excision repair 3, TFIIH core complex helicase subunit)
- CDK12 (cyclin dependent kinase 12)
- GTF2H1 (general transcription factor IIH subunit 1)
- GTF2H4 (general transcription factor IIH subunit 4)
- CCNA2 (cyclin A2)
- GTF2H3 (general transcription factor IIH subunit 3)
- CDK19 (cyclin dependent kinase 19)
- BCCIP (BRCA2 and CDKN1A interacting protein)
- CCNK (cyclin K)
- MED12 (mediator complex subunit 12)
- SNW1 (SNW domain containing 1)
- GTF2H5 (general transcription factor IIH subunit 5)

GO term: cyclin-dependent protein kinase holoenzyme complex
Cyclin-dependent protein kinases (CDKs) are enzyme complexes that contain a kinase catalytic subunit associated with a regulatory cyclin partner.
Identifier: GO:0000307
Synonyms: CDK holoenzyme
Parent terms: is a serine/threonine protein kinase complex
Child terms with annotated genes: cyclin K-CDK12 complex (2); cyclin K-CDK13 complex (2); nuclear cyclin-dependent protein kinase holoenzyme complex (21); cyclin A2-CDK1 complex (1); cyclin A1-CDK2 complex (2); cyclin A2-CDK2 complex (3); cyclin B1-CDK1 complex (1); cyclin D1-CDK4 complex (2); cyclin D2-CDK4 complex (3); cyclin D3-CDK4 complex (2); cyclin D1-CDK6 complex (2); cyclin D3-CDK6 complex (2); cyclin E1-CDK2 complex (4); cyclin E2-CDK2 complex (2); cyclin L-CDK11 complex (2)
